# Sakoda complex

Organism: Homo sapiens
Source: Enrichr library Rare Diseases AutoRIF Gene Lists
Set type: genes associated with a disease
Resource: https://amp.pharm.mssm.edu/geneshot/

Genes (72):
- ADH1B (alcohol dehydrogenase 1B (class I), beta polypeptide)
- AIF1 (allograft inflammatory factor 1)
- AIM2 (absent in melanoma 2)
- ALDH2 (aldehyde dehydrogenase 2 family member)
- APOB (apolipoprotein B)
- APOE (apolipoprotein E)
- ATP6AP2 (ATPase H+ transporting accessory protein 2)
- AUTS2 (activator of transcription and developmental regulator AUTS2)
- C2 (complement C2)
- CARD11 (caspase recruitment domain family member 11)
- CCL4 (C-C motif chemokine ligand 4)
- CD14 (CD14 molecule)
- CD163 (CD163 molecule)
- CD4 (CD4 molecule)
- CD68 (CD68 molecule)
- CREB1 (cAMP responsive element binding protein 1)
- CREBBP (CREB binding lysine acetyltransferase)
- CRTC1 (CREB regulated transcription coactivator 1)
- CRTC2 (CREB regulated transcription coactivator 2)
- CSNK2A1 (casein kinase 2 alpha 1)
- CYP3A4 (cytochrome P450 family 3 subfamily A member 4)
- CYP3A5 (cytochrome P450 family 3 subfamily A member 5)
- DMPK (DM1 protein kinase)
- ELK1 (ETS transcription factor ELK1)
- ELK4 (ETS transcription factor ELK4)
- FABP4 (fatty acid binding protein 4)
- FOS (Fos proto-oncogene, AP-1 transcription factor subunit)
- GCKR (glucokinase regulator)
- HP (haptoglobin)
- ICAM1 (intercellular adhesion molecule 1)
- IFI16 (interferon gamma inducible protein 16)
- IL1B (interleukin 1 beta)
- INTS6 (integrator complex subunit 6)
- IRF3 (interferon regulatory factor 3)
- IRF7 (interferon regulatory factor 7)
- IRS1 (insulin receptor substrate 1)
- IRS2 (insulin receptor substrate 2)
- ITCH (itchy E3 ubiquitin protein ligase)
- KISS1R (KISS1 receptor)
- KLB (klotho beta)
- L1CAM (L1 cell adhesion molecule)
- LDB1 (LIM domain binding 1)
- LHX1 (LIM homeobox 1)
- LYN (LYN proto-oncogene, Src family tyrosine kinase)
- MAFA (MAF bZIP transcription factor A)
- MBP (myelin basic protein)
- MOBP (myelin associated oligodendrocyte basic protein)
- MOG (myelin oligodendrocyte glycoprotein)
- MSR1 (macrophage scavenger receptor 1)
- MTOR (mechanistic target of rapamycin kinase)
- MYC (MYC proto-oncogene, bHLH transcription factor)
- PIN1 (peptidylprolyl cis/trans isomerase, NIMA-interacting 1)
- PLA2G6 (phospholipase A2 group VI)
- PRKN (parkin RBR E3 ubiquitin protein ligase)
- PTGS2 (prostaglandin-endoperoxide synthase 2)
- RAB3A (RAB3A, member RAS oncogene family)
- RHO (rhodopsin)
- RHOA (ras homolog family member A)
- RICTOR (RPTOR independent companion of MTOR complex 2)
- RNF31 (ring finger protein 31)
- SERPINC1 (serpin family C member 1)
- SHARPIN (SHANK associated RH domain interactor)
- SLC2A4 (solute carrier family 2 member 4)
- SRC (SRC proto-oncogene, non-receptor tyrosine kinase)
- SRF (serum response factor)
- SSBP2 (single stranded DNA binding protein 2)
- SSBP3 (single stranded DNA binding protein 3)
- TAC4 (tachykinin precursor 4)
- TGFB1 (transforming growth factor beta 1)
- TICAM2 (TIR domain containing adaptor molecule 2)
- TNF (tumor necrosis factor)
- VCAM1 (vascular cell adhesion molecule 1)
